Organism: Caenorhabditis elegans
Source: WormEnrichr library GO Molecular Function AutoRIF
Set type: genes linked to the term through PubMed papers that mention both

Genes (53):
- aak-2 (5'-AMP-activated protein kinase catalytic subunit alpha-2)
- acy-3 (adenylate cyclase)
- amx-2 (monoamine oxidase)
- atf-7 (Transcription factor atf-7)
- brap-2 (BRCA1-associated protein homolog 2)
- C30H6.8 (protein-disulfide reductase)
- cmk-1 (Calcium/calmodulin-dependent protein kinase type 1)
- daf-15 (Raptor N-terminal CASPase-like domain-containing protein)
- daf-16 (Forkhead box protein O)
- daf-18 (Phosphatidylinositol 3,4,5-trisphosphate 3-phosphatase and dual-specificity protein phosphatase daf-18)
- djr-1.1 (Glutathione-independent glyoxalase DJR-1.1)
- dlk-1 (Mitogen-activated protein kinase kinase kinase dlk-1)
- egl-5 (Homeobox protein egl-5)
- elt-2 (Transcription factor elt-2)
- elt-3 (Transcription factor elt-3)
- fos-1 (Transcription factor fos-1)
- frm-1 (Moesin/ezrin/radixin homolog 1)
- fsn-1 (F-box/SPRY domain-containing protein 1)
- gar-3 (Muscarinic acetylcholine receptor gar-3)
- gcn-2 (Eukaryotic translation initiation factor 2-alpha kinase gcn-2)
- gcy-35 (Guanylate cyclase domain-containing protein;Soluble guanylate cyclase gcy-35)
- gpdh-1 (Glycerol-3-phosphate dehydrogenase)
- hif-1 (Hypoxia-inducible factor 1;PAS domain-containing protein)
- jun-1 (BZIP domain-containing protein;Transcription factor jun-1)
- kgb-1 (GLH-binding kinase 1)
- let-60 (Ras protein let-60)
- lig-4 (DNA ligase IV)
- lin-45 (Raf homolog serine/threonine-protein kinase)
- lit-1 (Serine/threonine kinase NLK)
- mom-4 (Mitogen-activated protein kinase kinase kinase mom-4)
- mpk-1 (Mitogen-activated protein kinase mpk-1)
- mrp-1 (ABC-type glutathione-S-conjugate transporter)
- ndx-4 (Bis(5'-nucleosyl)-tetraphosphatase)
- nsy-1 (Mitogen-activated protein kinase kinase kinase nsy-1;mitogen-activated protein kinase kinase kinase)
- pek-1 (Eukaryotic translation initiation factor 2-alpha kinase pek-1)
- pmk-1 (Mitogen-activated protein kinase pmk-1)
- ptp-3 (Tyrosine-protein phosphatase Lar-like;protein-tyrosine-phosphatase)
- rpm-1 (E3 ubiquitin-protein ligase rpm-1)
- rpoa-2 (DNA-directed RNA polymerase I subunit RPA2 homolog)
- sek-1 (Dual specificity mitogen-activated protein kinase kinase sek-1)
- ser-5 (G-protein coupled receptors family 1 profile domain-containing protein)
- sir-2.1 (NAD-dependent protein deacetylase sir-2.1)
- skn-1 (BZIP domain-containing protein;Protein skinhead-1)
- sod-3 (Superoxide dismutase)
- sqrd-1 (FAD/NAD(P)-binding domain-containing protein;Pyr_redox_2 domain-containing protein;Sulfide:quinone oxidoreductase, mitochondrial)
- ssup-72 (RNA polymerase II subunit A C-terminal domain phosphatase ssup-72)
- sydn-1 (Synaptic defective enhancer 1)
- tir-1 (ADP-ribosyl cyclase/cyclic ADP-ribose hydrolase;NAD(+) hydrolase tir-1;Sterile alpha and TIR motif-containing protein 1)
- trx-3 (protein-disulfide reductase)
- unc-44 (AO66 ankyrin;Ankyrin-2;Trans-sialidase;UNC-44;ZU5 domain-containing protein)
- unc-70 (Spectrin beta chain)
- vig-1 (Hyaluronan/mRNA-binding protein domain-containing protein)
- wrm-1 (Armadillo repeat-containing protein wrm-1)

Set: MAP kinase activity (GO:0004707)
